Phenotype: sensitive to actin polymerization inhibitor
Species: Schizosaccharomyces pombe
Database: PomBase single-locus phenotype annotations
Description: A phenotype observed in the vegetative growth phase of the life cycle in which cells show increased sensitivity to a substance that inhibits actin polymerization. Cells stop growing (and may die) at a concentration of an actin polymerization inhibitor that allows wild type cells to grow.
Identifier: FYPO:0007868
Synonyms: sensitive to actin polymerisation inhibitor
Parent terms: is a increased sensitivity to chemical during vegetative growth

Genes whose perturbation gives this phenotype (3):
- tea1 (cell end marker Tea1): tea1delta (deletion, cell growth assay) PMID:39156640
- bgs1 (primary septum and spore wall linear 1,3-beta-glucan synthase catalytic subunit Bgs1): cps1-191 (unknown, Not assayed or wild type, cell growth assay) PMID:39156640
- wsp1 (actin assembly factor): wsp1delta (deletion, cell growth assay) PMID:39156640
